anterograde dendritic transport of messenger ribonucleoprotein complex (GO:0098964)
Mus musculus, miEAA, GO Annotations indirect mature

microRNAs (11):
mmu-miR-17-5p, mmu-miR-324-3p, mmu-miR-301b-3p, mmu-miR-340-5p, mmu-miR-541-5p, mmu-miR-34b-5p, mmu-miR-425-5p, mmu-miR-124-3p, mmu-miR-9-5p, mmu-miR-30e-5p, mmu-miR-181a-5p
